# Sarcopenia

Organism: Mus musculus
Source: Rat Genome Database disease ontology annotations
Evidence codes: IDA direct assay; IEP expression pattern; ISO sequence orthology

Progressive decline in muscle mass due to aging which results in decreased functional capacity of muscles.

Genes annotated directly (22):
- Cebpa (CCAAT/enhancer binding protein alpha): IEP PMID:21982926
- Cdkn1a (cyclin dependent kinase inhibitor 1A): treatment, IEP PMID:20022929
- Bax (BCL2-associated X protein): ISO PMID:17029665
- Fis1 (fission, mitochondrial 1): ISO PMID:23220115
- Nfkbia (nuclear factor of kappa light polypeptide gene enhancer in B cells inhibitor, alpha): ISO PMID:15665035
- Il6 (interleukin 6): ISO PMID:12919235
- Opa1 (OPA1, mitochondrial dynamin like GTPase): ISO PMID:23220115
- Igf1 (insulin-like growth factor 1): ISO PMID:12919235
- Aifm1 (apoptosis-inducing factor, mitochondrion-associated 1): severity, ISO PMID:17029665
- Cebpb (CCAAT/enhancer binding protein beta): ISO PMID:15687482
- Eif2s1 (eukaryotic translation initiation factor 2, subunit 1 alpha): ISO PMID:15187001
- Bcl2 (B cell leukemia/lymphoma 2): ISO PMID:17029665
- Cav1 (caveolin 1, caveolae protein): severity, ISO PMID:24815842
- Mfn2 (mitofusin 2): ISO PMID:23220115
- Ar (androgen receptor): treatment, IDA PMID:24177288; ISO PMID:17049844
- Ppargc1a (peroxisome proliferative activated receptor, gamma, coactivator 1 alpha): ISO PMID:16870628
- Eif2b5 (eukaryotic translation initiation factor 2B, subunit 5 epsilon): ISO PMID:15187001
- Atp5f1a (ATP synthase F1 subunit alpha): ISO PMID:20850499
- Ak1 (adenylate kinase 1): ISO PMID:17611631
- Foxo4 (forkhead box O4): ISO PMID:16870627
- Supv3l1 (suppressor of var1, 3-like 1 (S. cerevisiae)): ISO from CTD PMID:19145458
- Hfe (homeostatic iron regulator): ISO PMID:30657865

Identifier: DOID:9008824
Synonyms: Sarcopenias
Parent terms: is a muscular atrophy; is a Diseases of the Aged
